Torsion dystonia
Homo sapiens, Enrichr library Rare Diseases AutoRIF ARCHS4 Predictions

Set type: genes associated with a disease
Resource: https://amp.pharm.mssm.edu/geneshot/

Genes (200):
RUSC2, CNTNAP1, PDZD4, DNAJC6, SYT1, IQSEC3, GABARAPL1, PPFIA4, LGI3, KCNH3, KCNC1, PRKCE, LMTK3, CHN1, PNMA8B, OLFM1, NOMO2, PACSIN1, RAB6B, ZNF365, KCNS1, MCF2L, KCNT1, MINK1, KIF5A,
TMEM59L, SPTBN2, DYNC1H1, PIP5K1C, CPLX2, UNC13A, KCNC3, APLP1, ATP2B3, DOCK3, SLC17A7, AGAP2, MAPRE3, MTURN, GABBR1, SPTBN4, HPCA, PPFIA3, OGDHL, CEND1, PRKAR1B, FBXO41, ATP6V0A1, RASGRF1, GNAO1,
FAM168A, KCNQ2, ARHGAP35, MTSS2, PI4KA, KIF3C, IDS, SYP, CDC42BPB, NAPB, MAP3K10, UNC5A, ARHGAP21, STX1A, ADAM11, IQSEC2, PPP3R1, AK5, CPNE6, ARHGEF25, SULT4A1, BSN, TPPP, YWHAH, PPP2R2C,
B3GAT1, EPB41L1, KCNJ9, SPTBN1, BCL2L2, ASPNAT, SNAP25, KIAA0513, SLC25A23, RAP1GAP, SLC6A17, PKP4, NPTN, NCDN, RIMS3, KLC2, ARHGEF11, GRIN1, TMEM151B, NDRG2, CLIP3, DIRAS1, SCAMP5, CAMK2A, PCDHGC5,
THRA, NCS1, DNAJB2, HCN2, SLC1A2, PRKCZ, MAP1A, CCK, DLGAP1, DNM1, KCNJ4, NPTX1, ATRN, SNAP91, GABRA1, SNPH, PKD1, ATP2B2, SYNJ1, CAMTA2, KCNA2, SV2B, STX1B, ATP1A3, TOLLIP,
SORT1, GLUD1, NGEF, ABCA2, CADM3, SLC6A7, EPB41L3, VSNL1, PEX5L, LYNX1, WNK1, NPTXR, SLC8A2, YWHAG, NOMO1, FAM168B, GABRD, PHYHIP, FBXL16, SYN1, STXBP1, CDK5R2, NRGN, CAMKK2, CABP1,
HPCAL4, GAS7, NRXN2, SLC6A1, RP5-1187M17.10, MAPK8IP2, SYN2, CHD5, TEF, SCN2A, SYNGR1, MADD, ADGRB2, UBR4, TMOD2, FAM163B, CPLX1, CLCN4, DIRAS2, ABR, SEPTIN5, TMEM63B, NDRG4, SEPTIN4, CLSTN3,
RPH3A, TAOK2, LMTK2, SREBF2, RAPGEF4, SPTAN1, PHF24, CALM3, CTIF, CHRM1, HECTD4, GDI1, DLG4, KIF1A, SLC22A17, RUNDC3A, BRSK1, RAPGEF5, SLC12A5, RAB3A, SNCB, FAIM2, PREPL, DCTN1, MAPK8IP1
